DNA (cytosine-5-)-methyltransferase activity, acting on CpG substrates
Rattus norvegicus, Gene Ontology annotations

Catalysis of the reaction: S-adenosyl-L-methionine + CpG (in DNA) = S-adenosyl-L-homocysteine + 5-MeCpG (in DNA).

Identifier: GO:0051718
Parent terms: is a DNA (cytosine-5-)-methyltransferase activity
Aspect: molecular function
Evidence codes: IBA biological aspect of ancestor; IEA electronic annotation; ISO sequence orthology

Genes annotated directly (2):
- Dnmt3b (DNA methyltransferase 3 beta): enables, IEA; ISO
- Dnmt3c: enables, IBA; IEA
